# Zbtb41

Organism: Mus musculus
Source: miEAA, miRTarBase mature

microRNAs (21):
mmu-miR-106b-5p, mmu-miR-466m-3p, mmu-miR-181a-5p, mmu-miR-9-5p, mmu-miR-20b-5p, mmu-miR-883a-3p, mmu-miR-149-5p, mmu-miR-294-3p, mmu-miR-883b-3p, mmu-miR-17-5p, mmu-miR-466o-3p, mmu-miR-302b-3p, mmu-miR-20a-5p, mmu-miR-291a-3p, mmu-miR-302d-3p, mmu-miR-217-5p, mmu-miR-425-5p, mmu-miR-106a-5p, mmu-miR-302a-3p, mmu-miR-93-5p, mmu-miR-295-3p
